Phenotype: abnormal optic nerve morphology
Species: Mus musculus
Database: Mouse Genome Informatics, Mammalian Phenotype annotations of single-gene genotypes
Description: any structural anomaly of the second cranial nerve which is responsible for conveying visual information from the retina to the brain; it extends from the retina to the optic chiasma where part of its fibers become the optic tract and cross to the opposite side and pass to the geniculate bodies
Identifier: MP:0001330
Synonyms: abnormal CN-II morphology; abnormal optic II nerve morphology
Parent terms: is a abnormal cranial nerve morphology; is a abnormal posterior eye segment morphology
Child terms with annotated genes: abnormal optic nerve innervation (11); absent optic nerve (27); optic nerve cupping (6); optic nerve degeneration (13); optic neuropathy (2); optic nerve swelling (1); abnormal optic disk morphology (82); enlarged optic nerve (1); abnormal optic chiasm morphology (20); optic nerve coloboma (3); small optic nerve (24)

Genes whose perturbation gives this phenotype (51):
- Opa3 (optic atrophy 3): Opa3<m1Votr>/Opa3<m1Votr> PMID:18222992
- Prkab1 (protein kinase, AMP-activated, beta 1 non-catalytic subunit): Prkab1<Gt(RRR454)Byg>/Prkab1<Gt(RRR454)Byg> PMID:19217427
- Dcc (DCC netrin 1 receptor): Dcc<tm1Wbg>/Dcc<tm1Wbg> PMID:9331350
- Pax2 (paired box 2): Pax2<tm1Pgr>/Pax2<tm1Pgr> PMID:8951055; Pax2<Opdc>/Pax2<+> PMID:11929848; Pax2<1Neu>/Pax2<1Neu> PMID:8943028; 1 more
- Opr3: Opr3/Opr3<+>
- Slc4a3 (solute carrier family 4 (anion exchanger), member 3): Slc4a3<tm1Ges>/Slc4a3<tm1Ges> PMID:17786210
- Gt(ROSA)26Sor (gene trap ROSA 26, Philippe Soriano): Gt(ROSA)26Sor<tm1(SRF/VP16)Antu>/Gt(ROSA)26Sor<+> PMID:21552476; Gt(ROSA)26Sor<tm1(SRF/VP16)Antu>/Gt(ROSA)26Sor<tm1(SRF/VP16)Antu> PMID:21552476
- Rpl24 (ribosomal protein L24): Rpl24<Bst>/Rpl24<+> PMID:9331275
- Vsx2 (visual system homeobox 2): Vsx2<or>/Vsx2<or> PMID:13994395
- Nkx6-2 (NK6 homeobox 2): Nkx6-2<tm1Gow>/Nkx6-2<tm1Gow> PMID:15601927
- Trp53 (transformation related protein 53): Trp53<tm1Tyj>/Trp53<tm1Tyj> PMID:10393064
- Fa2h (fatty acid 2-hydroxylase): Fa2h<tm1.1Hama>/Fa2h<tm1.1Hama> PMID:21491498
- htr (hesitator): htr/htr PMID:3402356
- Fyn (Fyn proto-oncogene, Src family tyrosine kinase): Fyn<tm1Sor>/Fyn<tm1Sor> PMID:11245687
- Nr1h2 (nuclear receptor subfamily 1, group H, member 2): Nr1h2<tm1.1Gstr>/Nr1h2<tm1.1Gstr> PMID:31371497
- Barhl2 (BarH like homeobox 2): Barhl2<tm1Gan>/Barhl2<tm1Gan> PMID:19339595
- Olfm2 (olfactomedin 2): Olfm2<tm1.1Sit>/Olfm2<tm1.1Sit> PMID:25218043
- Gucy1a1 (guanylate cyclase 1, soluble, alpha 1): Gucy1a1<tm1.1Brou>/Gucy1a1<tm1.1Brou> PMID:23527308
- Sod2 (superoxide dismutase 2, mitochondrial): Sod2<tm1Cje>/Sod2<tm1Cje> PMID:11527927
- Bmp4 (bone morphogenetic protein 4): Bmp4<tm1Blh>/Bmp4<+> PMID:11722794
- Opa1 (OPA1, mitochondrial dynamin like GTPase): Opa1<Q285X>/Opa1<+> PMID:17428816; Opa1<M1Bewi>/Opa1<+> PMID:17314202; Opa1<tm1.1Geno>/Opa1<+> PMID:23250881
- Atoh7 (atonal bHLH transcription factor 7): Atoh7<tm2Gan>/Atoh7<tm2Gan> PMID:11156601; Atoh7<tm1(Neurod1)Whk>/Atoh7<tm2(Neurod4)Whk> PMID:18787067; Atoh7<tm1Gan>/Atoh7<tm1(Neurod1)Whk> PMID:18787067
- Otx2 (orthodenticle homeobox 2): Otx2<tm12.1Asim>/Otx2<tm12.1Asim> PMID:24234651
- Scyl1 (SCY1-like 1 (S. cerevisiae)): Scyl1<mdf>/Scyl1<mdf> PMID:17571074
- Mal (myelin and lymphocyte protein, T cell differentiation protein): Mal<tm1Nsw>/Mal<tm1Nsw> PMID:15337780
- Vax1 (ventral anterior homeobox 1): Vax1<tm1Grl>/Vax1<tm1Grl> PMID:10601035; Vax1<tm1Pgr>/Vax1<tm1Pgr> PMID:10601036
- Slc17a5 (solute carrier family 17 (anion/sugar transporter), member 5): Slc17a5<tm1Lex>/Slc17a5<tm1Lex> PMID:20007460
- mt-Nd6 (NADH dehydrogenase 6, mitochondrial): mt-Nd6<m3Dwa> PMID:23129651
- Ntrk2 (neurotrophic tyrosine kinase, receptor, type 2): Ntrk2<tm1Rohr>/Ntrk2<tm1Rohr> PMID:11681842
- Nav2 (neuron navigator 2): Nav2<Gt(OST125046)Lex>/Nav2<Gt(OST125046)Lex> PMID:15158073
- Lmx1b (LIM homeobox transcription factor 1 beta): Lmx1b<Icst>/Lmx1b<+> PMID:24809698
- tmgc24: tmgc24/tmgc24
- Gdf11 (growth differentiation factor 11): Gdf11<tm1Clf>/Gdf11<tm1Clf> PMID:15976303
- Cisd2 (CDGSH iron sulfur domain 2): Cisd2<tm1Tfts>/Cisd2<tm1Tfts> PMID:19451219
- Rax (retina and anterior neural fold homeobox): Rax<ey1>/Rax<ey1> PMID:925203
- Plp1 (proteolipid protein (myelin) 1): Plp1<tm3Wst>/Plp1<tm3Wst> PMID:11746780
- Sptbn4 (spectrin beta, non-erythrocytic 4): Sptbn4<tm1Msol>/Sptbn4<tm1Msol> PMID:15381686
- Slc1a3 (solute carrier family 1 (glial high affinity glutamate transporter), member 3): Slc1a3<tm1Kta>/Slc1a3<tm1Kta> PMID:17607354
- Mcoln1 (mucolipin 1): Mcoln1<tm1Sasl>/Mcoln1<tm1Sasl> PMID:17924347
- Pou4f2 (POU domain, class 4, transcription factor 2): Pou4f2<tm1(ALPP)Whk>/Pou4f2<tm2Whk> PMID:15647317; Pou4f2<tm3Whk>/Pou4f2<tm3Whk> PMID:11807038
- Ssr2 (signal sequence receptor, beta): Ssr2<tm1b(EUCOMM)Wtsi>/Ssr2<tm1b(EUCOMM)Wtsi>
- Pxdn (peroxidasin): Pxdn<mhdakta048>/Pxdn<mhdakta048> PMID:24895407
- Pax6 (paired box 6): Pax6<Sey>/Pax6<+> PMID:7649798
- Mab21l1 (mab-21-like 1): Mab21l1<em1Drf>/Mab21l1<em1Drf> PMID:36413568
- Scn1b (sodium channel, voltage-gated, type I, beta): Scn1b<tm1Isom>/Scn1b<tm1Isom> PMID:15102918
- Tkfc (triokinase, FMN cyclase): Tkfc<em1(IMPC)Ccpcz>/Tkfc<em1(IMPC)Ccpcz>
- Pomgnt1 (protein O-linked mannose beta 1,2-N-acetylglucosaminyltransferase): Pomgnt1<Gt(OST179231)Lex>/Pomgnt1<Gt(OST179231)Lex> PMID:16458488
- Opr1: Opr1/Opr1<+>
- Bcl2 (B cell leukemia/lymphoma 2): Bcl2<tm1Mpin>/Bcl2<tm1Mpin> PMID:10321489
- Nr2e1 (nuclear receptor subfamily 2, group E, member 1): Nr2e1<frc>/Nr2e1<frc> PMID:11997145; Nr2e1<tm1Rtyu>/Nr2e1<tm1Rtyu> PMID:10706625
- opr2: opr2/opr2

Further genes annotated to more specific terms (138):
- Mitf (melanogenesis associated transcription factor)
- Scrib (scribbled planar cell polarity)
- Mettl5 (methyltransferase 5, N6-adenosine)
- Rpgrip1l (Rpgrip1-like)
- Nos1ap (nitric oxide synthase 1 (neuronal) adaptor protein)
- Dpp3 (dipeptidylpeptidase 3)
- Mapk8ip3 (mitogen-activated protein kinase 8 interacting protein 3)
- Rundc1 (RUN domain containing 1)
- Elp1 (elongator complex protein 1)
- Sox2 (SRY (sex determining region Y)-box 2)
- Nbas (neuroblastoma amplified sequence)
- Ndufs4 (NADH:ubiquinone oxidoreductase core subunit S4)
- H13 (histocompatibility 13)
- Gulo (gulonolactone (L-) oxidase)
- Vax2 (ventral anterior homeobox 2)
- Col1a2 (collagen, type I, alpha 2)
- Sh3rf1 (SH3 domain containing ring finger 1)
- Ephb1 (Eph receptor B1)
- Ahsa1 (AHA1, activator of heat shock protein ATPase 1)
- Zbtb16 (zinc finger and BTB domain containing 16)
- Sesn1 (sestrin 1)
- Gnpat (glyceronephosphate O-acyltransferase)
- Bbs4 (Bardet-Biedl syndrome 4)
- Rab3gap2 (RAB3 GTPase activating protein subunit 2)
- Slc7a11 (solute carrier family 7 (cationic amino acid transporter, y+ system), member 11)
- Mybphl (myosin binding protein H-like)
- Fkrp (fukutin related protein)
- Mettl23 (methyltransferase like 23)
- Gpr143 (G protein-coupled receptor 143)
- Psph (phosphoserine phosphatase)
- Zfp503 (zinc finger protein 503)
- B9d2 (B9 protein domain 2)
- Dnm1l (dynamin 1-like)
- Fhip2a (FHF complex subunit HOOK interacting protein 2A)
- Tmem107 (transmembrane protein 107)
- Smoc1 (SPARC related modular calcium binding 1)
- Slc25a46 (solute carrier family 25, member 46)
- Mmp14 (matrix metallopeptidase 14 (membrane-inserted))
- Fam161a (family with sequence similarity 161, member A)
- Ehbp1l1 (EH domain binding protein 1-like 1)
- Aifm1 (apoptosis-inducing factor, mitochondrion-associated 1)
- Foxd2 (forkhead box D2)
- Ccdc34 (coiled-coil domain containing 34)
- Col4a1 (collagen, type IV, alpha 1)
- Rcc2 (regulator of chromosome condensation 2)
- Crbn (cereblon)
- Tbcel (tubulin folding cofactor E-like)
- Adamts3 (ADAM metallopeptidase with thrombospondin type 1 motif 3)
- Zfp930 (zinc finger protein 930)
- Lmna (lamin A)
- Nub1 (negative regulator of ubiquitin-like proteins 1)
- Gpx7 (glutathione peroxidase 7)
- Ginm1 (glycoprotein integral membrane 1)
- Stx5a (syntaxin 5A)
- Ism1 (isthmin 1, angiogenesis inhibitor)
- Cacna1f (calcium channel, voltage-dependent, alpha 1F subunit)
- Pitx2 (paired-like homeodomain transcription factor 2)
- Angptl4 (angiopoietin-like 4)
- Atg9b (autophagy related 9B)
- Cidec (cell death-inducing DFFA-like effector c)
- Ccdc25 (coiled-coil domain containing 25)
- Bnip3 (BCL2/adenovirus E1B interacting protein 3)
- Pard3 (par-3 family cell polarity regulator)
- Ank2 (ankyrin 2, brain)
- Egr1 (early growth response 1)
- Cant1 (calcium activated nucleotidase 1)
- Ppfia2 (protein tyrosine phosphatase, receptor type, f polypeptide (PTPRF), interacting protein (liprin), alpha 2)
- Atp8a2 (ATPase, aminophospholipid transporter-like, class I, type 8A, member 2)
- Gli3 (GLI-Kruppel family member GLI3)
- Clcn7 (chloride channel, voltage-sensitive 7)
- Rnps1 (RNA binding protein with serine rich domain 1)
- Zfp329 (zinc finger protein 329)
- Rab18 (RAB18, member RAS oncogene family)
- Spin1 (spindlin 1)
- Rbm20 (RNA binding motif protein 20)
- Tfap2b (transcription factor AP-2 beta)
- Mapkapk2 (MAP kinase-activated protein kinase 2)
- Ap1g1 (adaptor protein complex AP-1, gamma 1 subunit)
- Prss56 (serine protease 56)
- Nmnat2 (nicotinamide nucleotide adenylyltransferase 2)
- Sh3pxd2b (SH3 and PX domains 2B)
- Stoml1 (stomatin-like 1)
- Timp4 (tissue inhibitor of metalloproteinase 4)
- Rybp (RING1 and YY1 binding protein)
- Fbn2 (fibrillin 2)
- tip (tippy)
- Rxfp2 (relaxin/insulin-like family peptide receptor 2)
- Hcls1 (hematopoietic cell specific Lyn substrate 1)
- Lpp (LIM domain containing preferred translocation partner in lipoma)
- Aif1 (allograft inflammatory factor 1)
- Nxn (nucleoredoxin)
- Dsc3 (desmocollin 3)
- Plxna4 (plexin A4)
- Egln3 (egl-9 family hypoxia-inducible factor 3)
- Tdrd7 (tudor domain containing 7)
- Etfb (electron transferring flavoprotein, beta polypeptide)
- Dbnl (drebrin-like)
- Gap43 (growth associated protein 43)
- Syt8 (synaptotagmin VIII)
- Brd2 (bromodomain containing 2)
- Pde6b (phosphodiesterase 6B, cGMP, rod receptor, beta polypeptide)
- Hmcn1 (hemicentin 1)
- Inhbb (inhibin beta-B)
- Slx4 (SLX4 structure-specific endonuclease subunit)
- Krit1 (KRIT1, ankyrin repeat containing)
- Prdm5 (PR domain containing 5)
- Sra1 (steroid receptor RNA activator 1)
- Sptssb (serine palmitoyltransferase, small subunit B)
- Prepl (prolyl endopeptidase-like)
- Phldb2 (pleckstrin homology like domain, family B, member 2)
- Arl2bp (ADP-ribosylation factor-like 2 binding protein)
- Mterf4 (mitochondrial transcription termination factor 4)
- Tfam (transcription factor A, mitochondrial)
- Bmpr1b (bone morphogenetic protein receptor, type 1B)
- Bld (blind)
- Sptlc3 (serine palmitoyltransferase, long chain base subunit 3)
- Tfb1m (transcription factor B1, mitochondrial)
- Taco1 (translational activator of mitochondrially encoded cytochrome c oxidase I)
- Dnase1l2 (deoxyribonuclease 1-like 2)
- Slc1a1 (solute carrier family 1 (neuronal/epithelial high affinity glutamate transporter, system Xag), member 1)
- Col18a1 (collagen, type XVIII, alpha 1)
- Cluh (clustered mitochondria homolog)
- Plekhm1 (pleckstrin homology and RUN domain containing M1)
- Pcif1 (phosphorylated CTD interacting factor 1)
- Nsun2 (NOL1/NOP2/Sun domain family member 2)
- Smg9 (SMG9 nonsense mediated mRNA decay factor)
- Rxra (retinoid X receptor alpha)
- Tmeff2 (transmembrane protein with EGF-like and two follistatin-like domains 2)
- Six6 (sine oculis-related homeobox 6)
- Ints15 (integrator complex subunit 15)
- Foxf2 (forkhead box F2)
- Bach2 (BTB and CNC homology, basic leucine zipper transcription factor 2)
- Ipo8 (importin 8)
- Rabgap1 (RAB GTPase activating protein 1)
- Morc2a (microrchidia 2A)
- Gdf6 (growth differentiation factor 6)
- Pepd (peptidase D)
- Kif14 (kinesin family member 14)
